# Wernicke encephalopathy

Organism: Homo sapiens
Source: Enrichr library Jensen DISEASES
Set type: genes associated with a disease
Resource: http://diseases.jensenlab.org/

Genes (11):
SLC19A2, CPLX2, SLC1A3, MRI1, BMX, TKT, INA, CPLX1, SLC1A2, SLC10A3, EPHA3
